# Meningiomas, Multiple

Organism: Homo sapiens
Source: Harmonizome dataset DisGeNET Gene-Disease Associations
Set type: disease
Association: gene-disease associations curated from genetic association studies
Measurement: genetic association by data aggregation from genome-wide association and other genetic association studies

Genes (17):
AKT1 ALAD BAP1 CST3 CSTB CTSL HES1 HOXA10 HOXA7 MLLT10 NF2 PGR PTEN SMARCB1 SMARCE1 SMO SUFU

Link: https://www.disgenet.org/browser/0/1/0/C0205834
